Capillary hemangioblastoma
Homo sapiens, Enrichr library Rare Diseases GeneRIF Gene Lists

Set type: genes associated with a disease
Resource: https://www.ncbi.nlm.nih.gov/gene/about-generif

Genes (30):
ACKR3, ANGPT1, ANGPT2, ANGPT4, AQP1, ARNT, BRK1, CBX5, CLU, CXCR4, EGFR, EPAS1, HIF1A, IDH1, INHA, ITGA2B, LGALS3, MAP2, MIR200A, MME, PAX2, PAX8, PLAGL1, PTPRC, RWDD3,
SULT1A1, TBXT, VEGFA, VHL, VTN
